# T-tubule

Organism: Homo sapiens
Source: Enrichr library Jensen COMPARTMENTS
Set type: proteins located in a subcellular compartment
Resource: http://compartments.jensenlab.org/

Genes (40):
AHNAK CAPN3 TGFB3 SLC2A4 ADRA1A CACNA1D ANK3 BIN1 DYSF RDX CAMK2D CACNB3 SLC8A1 KCNJ3 ATP1A1 CACNA2D1 KCNJ11 SLC9A1 AHNAK2 CAV3 KCNN2 SLC30A1 SCN5A CACNA1C SRI
ANK2 RTN2 EZR CACNB2 NOS1 PPP3CB CACNA1S ATP1A2 SCN1B AKAP6 KCNJ2 CASQ1 KCNJ5 ATP2B4 STAC
